# positive regulation of translation

Organism: Schizosaccharomyces pombe
Source: Gene Ontology annotations
Aspect: biological process
Evidence codes: IBA biological aspect of ancestor; IEA electronic annotation

Any process that activates or increases the frequency, rate or extent of the chemical reactions and pathways resulting in the formation of proteins by the translation of mRNA or circRNA.

Genes annotated directly (1):
- guf1 (GTPase GUF1): involved in, IBA; IEA

Genes annotated directly: involved in, IBA (4):
- upf3 (protein upf3)
- rpl502 (60S ribosomal protein L5)
- rpl501 (60S ribosomal protein uL18)
- slr1 (RNA-binding protein)

Genes annotated directly: involved in, IEA (9):
- mpa1 (protein Mpa1)
- mtf2 (translation protein)
- sls1 (translation factor Sls1)
- cpc2 (40S ribosomal protein RACK1)
- mrh5 (RNA helicase)
- ppr10 (protein Ppr10)
- cbp8 (protein Cbp8)
- tor2 (TORC1 serine/threonine protein kinase Tor2)
- cbp7 (protein Cbp7)

Further genes annotated to more specific terms (9):
hbs1, tac1, byr3, jmj1, ppr4, dom34, psk1, tif512, tif51

Identifier: GO:0045727
Synonyms: positive regulation of protein anabolism; positive regulation of protein biosynthesis; positive regulation of protein biosynthetic process; positive regulation of protein formation; positive regulation of protein synthesis; up regulation of protein biosynthetic process
Parent terms: is a regulation of translation; is a positive regulation of gene expression; is a positive regulation of protein metabolic process
Regulates: positively regulates translation
Child terms with annotated genes: positive regulation of translational elongation (2); positive regulation of translational termination (1); positive regulation of translational initiation (3); positive regulation of mitochondrial translation (2); positive regulation of cytoplasmic translation (3)
